# sensory organ morphogenesis

Organism: Drosophila melanogaster
Source: Gene Ontology annotations
Aspect: biological process
Evidence codes: IEA electronic annotation

Morphogenesis of a sensory organ. A sensory organ is defined as a tissue or set of tissues that work together to receive and transmit signals from external or internal stimuli. Morphogenesis is the process in which anatomical structures are generated and organized. Organs are commonly observed as visibly distinct structures, but may also exist as loosely associated clusters of cells that work together to perform a specific function or functions.

Genes annotated directly (2):
- toy (twin of eyeless): involved in, IEA
- ey (eyeless): involved in, IEA

Further genes annotated to more specific terms (299):
lola, sina, Abl, svp, dome, Actbeta, eys, Hr3, ptc, hop, aux, sty, peb, CadN, pyd, chp, Frl, Lar, Lis-1, gl, Raf, Cdc16, CycE, bnl, elB,
shi, Sec6, sns, B-H1, sca, eyg, Delta, siz, shg, Dsor1, Spf45, Ire1, CSN4, tld, Chc, amon, ci, ft, ds, ro, spi, Ser, aop, grh, lz,
frc, aos, SCAR, hyx, Ras85D, Cdc42, Mad, myo, hbs, msk, tutl, bun, Egm, CadN2, S, ninaE, Rich, oc, 14-3-3epsilon, Rac1, Synd, Vps4, ex, EcR, crb,
csw, dysc, dpn, Dref, Atx2, vg, rg, Amph, Rab6, run, so, EMC3, mirr, mbt, foxo, fzr, RunxA, rau, capt, fj, yki, fred, daw, Shc, Dronc,
Jra, hpo, trol, CSN8, sens, boi, ecd, kay, Prim2, wg, Nek2, ct, Usp47, alphaSnap, Fas2, CSN5, Rok, tsr, N, PIG-C, ttk, put, Rab11, tau, cindr,
Past1, Usp5, bi, Dab, vimar, noc, Syn2, Slik, klar, RacGAP84C, Arf6, Efa6, pelo, dsh, rno, PQBP1, mbl, kirre, Cbl, Drice, Nf-YA, melt, scrib, Tao, ara,
eya, vn, PDZ-GEF, rin, sdk, btl, sev, ato, CG12605, Cka, upd1, sd, Vang, yrt, mir-263b, RhoGAP100F, rumi, stan, caup, Alk, Mtl, p120ctn, dos, dachs, Liprin-alpha,
beat-Ia, ninaG, rst, rdx, ast, mask, Cam, Pph13, klu, Nrk, fz, salm, klg, ArfGAP3, 14-3-3zeta, Hrb98DE, ru, PIG-S, Rho1, boss, drk, Smyd4-2, mir-bft, emc, seq,
sw, aPKC, tll, Cyfip, Pez, tkv, nej, spg, bdg, Smyd4-4, scrt, Mer, E(spl)mdelta-HLH, cic, pnt, didum, trr, PIG-V, dgo, Moe, arr, prom, arm, Mob2, Rap1,
wls, ss, Sos, msi, Su(dx), Tak1, Med, Ten-m, Hrb87F, Pcyt1, GAA1, Ns2, mir-7, Asap, fng, Vav, Arf1, cno, phyl, ave, sav, cnk, dac, RunxB, Blimp-1,
wts, ec, faf, mts, bdl, Strica, Rip11, B-H2, SP2353, Fur2, Smyd4-3, Mitf, Doa, pros, dpp, Egfr, kibra, Smox, Khc, Nepl15, nmo, sv, Arpc1, Optix, Lam,
br, pk, snama, chn, Pten, rl, Rala, p47, jeb, rho, fw, hth, ksr, smo, Dark, hh, eff, gbb, fry, Smyd4-1, DCTN1-p150, l(2)gl, M6, sano

Identifier: GO:0090596
Parent terms: is a animal organ morphogenesis; part of sensory organ development
Child terms with annotated genes: eye morphogenesis (300); ocellus morphogenesis (1)
